GO term: negative regulation of lipid biosynthetic process
Species: Bos taurus
Database: Gene Ontology annotations
Description: Any process that stops, prevents, or reduces the frequency, rate or extent of the chemical reactions and pathways resulting in the formation of lipids.
Identifier: GO:0051055
Synonyms: down regulation of lipid biosynthetic process; down-regulation of lipid biosynthetic process; downregulation of lipid biosynthetic process; negative regulation of lipid anabolism; negative regulation of lipid biosynthesis; negative regulation of lipid formation
Parent terms: is a negative regulation of biosynthetic process; is a negative regulation of lipid metabolic process; is a regulation of lipid biosynthetic process
Regulates: negatively regulates lipid biosynthetic process
Child terms with annotated genes: negative regulation of triglyceride biosynthetic process (3); negative regulation of steroid biosynthetic process (13); negative regulation of fatty acid biosynthetic process (10); negative regulation of phospholipid biosynthetic process (2); negative regulation of sphingolipid biosynthetic process (1); negative regulation of retinoic acid biosynthetic process (1)
Aspect: biological process
Evidence codes: IEA electronic annotation

Genes annotated directly (2):
- GPER1 (G protein-coupled estrogen receptor 1): involved in, IEA
- ASXL3 (ASXL transcriptional regulator 3): involved in, IEA

Further genes annotated to more specific terms (26):
- ABCA2 (ATP binding cassette subfamily A member 2)
- DKK3 (dickkopf WNT signaling pathway inhibitor 3)
- SIK1 (salt inducible kinase 1)
- ERLIN1 (ER lipid raft associated 1)
- SIRT1 (sirtuin 1)
- FANCD2OS (FANCD2 opposite strand)
- ACADVL (acyl-CoA dehydrogenase very long chain)
- APOE (apolipoprotein E)
- KIF12 (kinesin family member 12)
- PDGFA (platelet derived growth factor subunit A)
- TRIB3 (tribbles pseudokinase 3)
- BRCA1 (BRCA1 DNA repair associated)
- ERLIN2 (ER lipid raft associated 2)
- ANGPTL4 (angiopoietin like 4)
- SNAI1 (snail family transcriptional repressor 1)
- BMP5 (bone morphogenetic protein 5)
- INSIG1 (insulin induced gene 1)
- TMX1 (thioredoxin related transmembrane protein 1)
- PRMT3 (protein arginine methyltransferase 3)
- WNT4 (Wnt family member 4)
- PROX1 (prospero homeobox 1)
- MARCHF6 (membrane associated ring-CH-type finger 6)
- FGF19 (fibroblast growth factor 19)
- UBR4 (ubiquitin protein ligase E3 component n-recognin 4)
- SNAI2 (snail family transcriptional repressor 2)
- GH1 (growth hormone 1)
